Phenotype: decreased prolactin level
Species: Rattus norvegicus
Database: Rat Genome Database, Mammalian Phenotype annotations
Description: less than expected concentration of the hormone that stimulates milk secretion
Identifier: MP:0005138
Synonyms: decreased galactopoietic hormone level; decreased lactation hormone level; decreased lactogenic hormone level; decreased lactotropin level; decreased mammotropic factor level; decreased mammotropic hormone level
Parent terms: is a abnormal prolactin level; is a decreased pituitary hormone level
Child terms with annotated genes: decreased circulating prolactin level (1)

Genes whose perturbation gives this phenotype (1):
- Gh1 (growth hormone 1): PMID:2152867

Further genes annotated to more specific terms (1):
Lrrk2
